# hereditary nonpolyposis colorectal cancer type 8

Organism: Homo sapiens
Source: Alliance of Genome Resources disease annotations
Evidence codes: IAGP association of genotype and phenotype; IEA electronic annotation

A Lynch syndrome that has material basis in heterozygous deletion of the 3' part of the EPCAM gene and intergenic regions adjacent to the MSH2 gene on chromosome 2p21. This results in transcriptional read-through and silencing of MSH2 in tissues expressing EPCAM.

Associated genes (2):
- EPCAM (epithelial cell adhesion molecule): implicated, IAGP
- MSH2 (mutS homolog 2): implicated via orthology, IEA based on MSH2 (Sce)

Identifier: DOID:0070270
Synonyms: HNPCC8; LYNCH SYNDROME 8
Parent terms: is a chromosomal deletion syndrome; is a Lynch syndrome
